Gene list: sel-10
Species: Caenorhabditis elegans
Database: WormEnrichr library PPI Hubs BioGRID 2018
Set type: interaction partners of the named gene

Genes (10):
- CC8.1
- ifo-1 (Intermediate Filament Organize)
- lin-12 (lin-12/Notch intracellular domain)
- nhr-12 (Nuclear hormone receptor family member nhr-12;Nuclear receptor)
- nhr-22 (Nuclear hormone receptor family member nhr-22)
- R10D12.13 (CCD97-like C-terminal domain-containing protein)
- sel-10 (F-box/WD repeat-containing protein sel-10)
- skr-1 (Skp1-related protein)
- Y41C4A.12 (Exocyst complex component Sec10)
- zyg-1 (putative serine/threonine-protein kinase zyg-1)
